# nuclear pore complex assembly

Organism: Caenorhabditis elegans
Source: Gene Ontology annotations
Aspect: biological process
Evidence codes: IMP mutant phenotype

The aggregation, arrangement and bonding together of a set of components to form a nuclear pore complex.

Genes annotated directly (3):
- mel-28 (Protein mel-28): involved in, IMP PMID:16950114
- npp-13 (Nuclear pore protein): involved in, IMP PMID:12937276
- npp-3 (Nuclear Pore complex Protein): involved in, IMP PMID:12937276

Identifier: GO:0051292
Synonyms: NPC assembly; nuclear pore assembly; nuclear pore biogenesis; nuclear pore biosynthesis; nuclear pore complex biogenesis; nuclear pore complex biosynthesis
Parent terms: is a nuclear pore organization; is a pore complex assembly
